Organism: Homo sapiens
Source: Enrichr library DepMap WG CRISPR Screens Broad CellLines 2019
Set type: genes whose CRISPR knockout reduces the fitness of a cancer cell line
Resource: https://depmap.org/

Genes (372):
NPIPA5, ZZZ3, RPIA, RAF1, RER1, RHOA, FLII, SLC39A10, CIP2A, MED24, PARN, OR2A1, ATP5MC1, CERS2, ZNF593, SEPHS1, TSR3, FBXW11, SLC7A1, PPHLN1, TUBA4A, ATP2B1, MDM2, PRUNE1, DMRTA2,
FITM2, YWHAZ, CLCC1, DCPS, ATP5PF, DDI2, BRAF, PA2G4, RAD1, DDX39B, SP2, ABT1, CEACAM6, RILPL2, MATK, PSAT1, ZNRD2, PIAS1, GOLGA6L6, CEP68, GPR61, TRMT61A, SMAGP, ZNF622, PI4KB,
KLF10, ELMO2, CHTOP, UBE2G2, BLOC1S3, FAAP100, MSRB1, BRD8, GATAD1, LCN10, CCDC78, AAAS, ZNF335, OXSM, MGAT1, PFDN4, POLE4, RHOF, OR4N4, CPAMD8, CCDC6, LAMTOR1, WDR83, UBE2T, PCNX3,
ACACA, XRCC1, ADAT3, SP1, AP3B1, TVP23C, CCDC144A, TPM4, H4C12, PSME3, DTX2, ITGAV, ACD, METTL15, CCNC, KCNJ4, CHP1, ZNF506, GNPNAT1, TLCD1, KIF15, SPDYE1, TRMT6, RMND5A, MTRNR2L1,
KIF20A, NUP42, AMFR, PDS5A, GDI2, MEX3A, DPH1, RNASEH2A, LCE1E, ELAVL1, RNASEH2B, UMPS, FANCA, PRAMEF5, USP1, EGLN2, GABPB1, TRIM37, LSM10, MSL1, DNMT1, EMC2, VPS45, RRAGC, C19orf25,
SMARCA4, SGCE, CRIPT, C8orf33, SLC4A5, FZR1, UBE4B, JUN, LTBP3, KAT14, SERF2, NLRP13, TIMM17A, MORF4L1, SGPP1, KLF7, PITRM1, ARMC6, ZNF133, TBC1D20, SIVA1, RFFL, HAT1, RRAGA, VCPIP1,
CTAGE9, TRIM49C, CEPT1, CHCHD3, PPIAL4D, PRDX1, FSAF1, CD2BP2, DPH5, ATP6V0D1, KRTAP10-9, HNRNPCL1, TBC1D28, ACSL3, ARID2, AP1G2, TMEM64, RPP25L, MORC2, MZF1, CEP97, SLC1A5, USP17L12, MAD2L1BP, KRTAP19-3,
USP17L5, SMUG1, CCDC137, DCAF6, NSD1, NAPRT, DET1, KNTC1, ATMIN, MPP3, PGLS, PAICS, DEPDC1, NXT1, BRD7, E2F3, TAF1A, ATP5F1A, WWTR1, POC1B, CCP110, DOLPP1, CBLN1, IPO5, CRK,
SYNCRIP, UBE2C, XPOT, DIDO1, CHD1, ZNF174, ARHGEF7, BET1, ATP6V0E1, ACVR1B, XTBD1, TAF4, ACLY, VPS54, TIPARP, KIF2C, ICMT, ACOT12, GOLGA8N, GOLGA6L10, FANCG, UBE2O, NISCH, DDX19B, PRP4K,
SLX1A, ZC3H11A, GPHRA, DNAAF5, RAB18, PDS5B, TMEM208, ANKRD17, ATIC, CLK2, CCDC144NL, SREBF1, NSRP1, PSMF1, CCDC43, STN1, SLX9, NBPF15, FOXM1, CTU1, RPL13A, RPL22L1, PEX1, DNAJC19, DERL1,
MYCBP, TASOR, KMT5A, MPHOSPH8, ELOVL1, BBLN, SSB, DPPA2, PIGH, RHPN1, C8orf76, FANCI, FANCL, KRTAP21-1, CAND1, ZFHX4, EIF3J, TEAD4, KRAS, STRA13, PUM3, VKORC1L1, GPI, ELOF1, KRT6A,
CEP152, TMEM240, INTS12, IWS1, CENPP, SPTSSA, OR4N2, DOCK7, TMEM69, LINC02875, C1orf74, OGFOD1, DHX35, FOSL1, ANKS6, CDK4, PSG8, RFWD3, POLE3, KPNA6, DHX29, POLQ, WDR59, SLC2A1, RHEB,
SMG8, PTMA, DPH2, SREK1, VPS39, ANKRD11, PRAMEF17, POLR1G, ZFP36L1, KLF16, BRAT1, COP1, SPRING1, BOLA2, PTDSS1, PAXIP1, LIMS1, PPP1CC, PABIR1, CMIP, RBIS, EP300, SLC25A1, SET, BRD2,
UTP6, C3orf38, KCTD10, PAK2, RC3H1, UBE2Z, SNRPA, EMC6, PHF23, NPIPB5, SMARCA5, CCDC106, ECT2L, CTC1, SEPTIN2, LIN54, DSCC1, CYB5B, ZEB1, RFC1, ACTR3, TXNDC17, GTF3C3, AKIRIN1, MT2A,
TSC22D2, PROCA1, SPAG5, RAC3, DPPA3, BLTP2, ARPC2, VPS16, ERCC4, WDR48, RELA, MAPRE1, DYNLT1, OR1E2, BRIP1, ACTR5, TMEM97, TRIM33, FPGS, GPATCH1, OR4M2, PTPN1

Gene set: HEY A8
